long-chain fatty acid import into cell
Candida albicans SC5314, Gene Ontology annotations

The directed movement of a long-chain fatty acid from outside of a cell into a cell. This may occur via transport across the plasma membrane or via endocytosis. A long-chain fatty acid has an aliphatic tail containing 13 to 22 carbons.

Identifier: GO:0044539
Synonyms: long-chain fatty acid uptake
Parent terms: is a long-chain fatty acid transport; is a import into cell; is a lipid import into cell
Aspect: biological process
Evidence codes: IBA biological aspect of ancestor; IMP mutant phenotype

Genes annotated directly (2):
- FAT1 (long-chain fatty acid transporter): involved in, IBA
- FAA4 (long-chain fatty acid-CoA ligase): acts upstream of or within, IMP PMID:28942495
